Organism: Caenorhabditis elegans
Source: Alliance of Genome Resources disease annotations
Evidence codes: IEA electronic annotation

Associated genes (1):
- clh-5 (Chloride channel protein): implicated via orthology, IEA based on CLCN5 (Hsa)

Disease: X-linked recessive hypophosphatemic rickets
A rickets that has material basis in mutation in the CLCN5 gene on chromosome Xp11.22.
Identifier: DOID:0080353
Parent terms: is a X-linked recessive disease; is a Familial Hypophosphatemic Rickets
